Organism: Homo sapiens
Source: Harmonizome
Sets of proteins targeted by drugs by data aggregation

VDR, EHMT2 (THYMOL IODIDE)
NRG1 (FIBRIN SEALANT)
CCKBR ([125I]GASTRIN)
EHMT2 (ACETAMIDE; A member of the acetamides that has formula C2H5NO. (Chemical Entities of Biological Interest Ontology, CHEBI_27856))
HDAC2, HDAC3, HDAC1, HDAC6 (ACY-738)
SGMS2 (COMPOUND D24 [PMID: 24374347])
PTAFR (ABT-491)
INS, INSR (INSULIN PEGLISPRO)
CPB1, CPB2 (COMPOUND 4 [PMID: 19954973])
TLR9 (CPG 10101)
P2RY2 (4-THIO-UTP)
F7 (COMPOUND 1 [PMID: 16650987])
IL17A, TNF (ABBV-257)
PTH2R, PTH1R ([ILE5,TRP23]PTHRP-(1-36) (HUMAN))
OPRD1, OPRK1, OPRM1 (DYNORPHIN A-(1-8))
CRHR2, CRHR1 (UROCORTIN 2)
HCAR3 (COMPOUND 5B [PMID: 17358052])
SYK (CEVIDOPLENIB DIMESYLATE)
HRH2, TAS2R31, TAC1, FGF2, KDM4A (FAMOTIDINE; A guanidine that has formula C8H15N7O2S3. (Chemical Entities of Biological Interest Ontology, CHEBI_4975))
CCR1 (BMS-817399)
UCHL3 (COMPOUND 6 [PMID: 17948018])
SLCO1C1 ([125I]THYROXINE)
HLA-A (BACAMPICILLIN)
IRAK4 (IRAK4 INHIBITOR RAC-45 [PMID: 18501603])
LIPC, MMP1, VEGFA (PENTOSAN POLYSULPHATE SODIUM)
F8 (TB-402)
FLT3 (FLT3 INHIBITOR BMF-500)
MUC5AC (YTTRIUM Y 90 CLIVATUZUMAB TETRAXETAN)
PROM1 (ICT-121 DENDRITIC CELL VACCINE)
GALR1, GALR2 (GAL-B2)

Collection: DGIdb Drug Targets 2026
